Organism: Homo sapiens
Source: ChEA3, GTEx co-expression library
Content: the 300 genes whose expression follows the factor's most closely across GTEx samples

Co-expressed genes (300):
MTF1 IPMK RNF111 VTI1A SPAST SLC12A6 LSM12 SLC16A6 ZDHHC20 MTPN VTA1 DENND10 TCEANC2 RAB5IF BORCS5 SMAP1 VCPIP1 UBAP1 CD81 DARS1-AS1 KLHL28 BROX RAMAC OXSR1 SLC15A4
H2BC4 RFC2 UBALD2 RIOK3 LCORL DAPP1 AGTPBP1 HAUS2 SRPK1 GTF2A1 MSH3 ABHD17B ACTR2 INCENP MED6 SLC25A40 TNPO3 RFFL ACAP2 MXD1 DLEU2 DCK SCLT1 GMEB1 APAF1
AKIRIN2 DCLRE1C KCTD5 CRLF3 AGO2 STRN NIN CNEP1R1 ABI1 LMNB1 RBBP5 PDSS1 STMP1 MAPK6 TCP11L2 CYRIB KDM1B USP10 ZNF430 BLOC1S2 ZNF586 CDC40 LNPK ITCH RP2
SHOC2 SLC25A51 MEMO1 AFG2B DGCR11 FBXO48 RMI1 CASP3 SLC35E3 PRORP PPP2R2A RELT DDIAS GNL3L STAMBP ZBTB6 ZNF770 PATL1 BLTP3B UBL7-DT BACC1 FKBPL RIT1 TMCC3 INIP
ZNF267 RNGTT RBM15 CYB5R4 ZNF296 SMNDC1 DCLRE1B TGFA TMPPE ASB7 VRK2 DDX6 SLC22A15 VHL CDK7 PRPF18 NT5C2 SUV39H1 TFDP1 SLU7 UCHL5 ABRAXAS2 TIPRL ATP11B PPP1R3D
RAB10 CXorf38 SLC16A3 NT5C3A BRCC3 C1GALT1 RNF169 PLEKHM3 OSTF1 CSTF2 CCNF ALOX12-AS1 INTS13 CRKL SMCR8 NOD2 PLIN3 VAMP7 SDHAF3 UBLCP1 E2F2 CAB39 PLEKHM1 CHUK TCAF2
LAMB2 EAF1 SH2B2 ZBTB24 DHFR SMG1P5 RHNO1 PLEK FBXL18 S100A9 BMP2K ZBTB11 ORC1 CENPL ARF6 NUTM2B-AS1 TEAD2 STX6 CAPZA1 CYTIP ABHD13 TBC1D31 E2F3 FAM157A PGD
POC1B PANK2 GEMIN7 B3GNT8 RSBN1 BID RAB5A IL1RAP ZUP1 NINJ2 KATNBL1 VPS4B RAB8A SHLD1 SPTY2D1 TMEM154 CHAF1A CDA ALKBH4 RNF113A ZNF654 TUT7 TBC1D7 TMEM33 SNORD89
EXOC8 SAMTOR FCAR PRIM1 MOSPD2 SLC12A4 ME3 HCAR2 TMEM69 GNA13 ATOSB RAC2 ARL6IP6 NRAS SLC7A6OS TRMT6 LYN STK4 CCNE2 RBL1 RB1 SAMD8 GNA15 TUBA4A VMA12
SMG1P6 H2AC6 ZNF367 RAB5B SPRTN UBR5-DT PPP6C SERPINE3 C5orf22 CDT1 PTPN22 CCDC77 NR2C2 SH2D1B PIK3CB SORL1 RINL PARG SNX11 GPD2 STAM GPATCH3 ELP4 CRNKL1 PIAS1
BORA ALG6 PMS2 PGGT1B AP5B1 POLR3G TFIP11 GSK3B PGAM1 SEMA4A ZNF143 PPCDC NKAP CYREN LCP1 SH3BP1 TOP3A NUP50 TET2 HYCC2 SAMD9 AP5M1 APOBEC3B VPS9D1-AS1 KIAA0825
MARCHF5 TTC28 ARK2N SLC49A4 MASTL NRBF2 PRDM10 MTMR1 HCAR3 SLC39A13 H2BC11 PRDM1 ARID3A KLLN MED31 GID8 TTC9 C2orf69 LAT2 DUSP11 LZTS2 JARID2 C3orf38 MAP2K6 GNAI3

Transcription factor: LIN54 (lin-54 DREAM MuvB core complex component)
